Therapeutic Target Database, clinical trial target

Drugs by highest clinical status
Phase 3: Cetilistat (modulator)
Investigative: Undecyl-Phosphinic Acid Butyl Ester (inhibitor); B-Octylglucoside (inhibitor)

Function: An acidic lipase secreted by the gastric chief cells in the fundic mucosa in the stomach. Makes up 30% of lipid hydrolysis occurring during digestion in the human adult,
EC number: EC 3.1.1.3
Class: Carboxylic ester hydrolase
Synonyms: Gastric lipase; GL
Gene: LIPF
Target: Gastric triacylglycerol lipase (LIPF)
